# PSPH

Organism: Homo sapiens
Source: miEAA, NPInter mature

microRNAs (21):
hsa-miR-1243 hsa-miR-1285-3p hsa-miR-1299 hsa-miR-139-3p hsa-miR-200b-3p hsa-miR-200c-3p hsa-miR-221-3p hsa-miR-369-3p hsa-miR-373-3p hsa-miR-374a-3p hsa-miR-374b-3p hsa-miR-429 hsa-miR-548d-3p hsa-miR-551b-3p hsa-miR-582-3p hsa-miR-612 hsa-miR-616-3p hsa-miR-661 hsa-miR-665 hsa-miR-766-3p hsa-miR-875-3p
